Actinia tenebrosa: curated Gene Ontology annotations
Source: UniProt-GOA
Evidence codes: EXP inferred from experiment; ISS sequence or structural similarity

extracellular region (cellular component, GO:0005576)
- A0A6P8HC43 (Actinia tenebrosa protease inhibitors): located in, ISS
- P0DM22 (Kappa-actitoxin-Ate1a): located in, EXP PMID:30109357
- P30834 (Cytolysin tenebrosin-B): located in, ISS
- P30833 (Cytolysin tenebrosin-A): located in, ISS
- P61915 (DELTA-actitoxin-Ate1a): located in, ISS

nematocyst (cellular component, GO:0042151)
- A0A6P8HC43: located in, ISS
- P30834: located in, ISS
- P30833: located in, ISS
- P61915: located in, ISS
